# positive regulation of mononuclear cell migration

Organism: Homo sapiens
Source: Harmonizome dataset GO Biological Process Annotations 2023
Set type: biological process
Association: gene-biological process associations from curated gene annotations
Measurement: association by literature curation

Any process that increases the rate, frequency or extent of mononuclear cell migration. Mononuclear cell migration is the movement of a mononuclear cell within or between different tissues and organs of the body. (Gene Ontology, GO_0071677)

Genes (32):
- AGER (advanced glycosylation end-product specific receptor)
- AIF1 (allograft inflammatory factor 1)
- ANO6 (anoctamin 6)
- C1QBP (complement C1q binding protein)
- CALR (calreticulin)
- CCL1 (C-C motif chemokine ligand 1)
- CCL5 (C-C motif chemokine ligand 5)
- CCR1 (C-C motif chemokine receptor 1)
- CCR2 (C-C motif chemokine receptor 2)
- CCR6 (C-C motif chemokine receptor 6)
- CCR7 (C-C motif chemokine receptor 7)
- CD47 (CD47 molecule)
- CREB3 (cAMP responsive element binding protein 3)
- CXCL10 (C-X-C motif chemokine ligand 10)
- CXCL12 (C-X-C motif chemokine ligand 12)
- CXCL17 (C-X-C motif chemokine ligand 17)
- DEFB124 (defensin beta 124)
- FPR2 (formyl peptide receptor 2)
- GAS6 (growth arrest specific 6)
- HMGB1 (high mobility group box 1)
- IL12A (interleukin 12A)
- IL4 (interleukin 4)
- JAM2 (junctional adhesion molecule 2)
- LGALS3 (galectin 3)
- LGALS9 (galectin 9)
- LGMN (legumain)
- MOSPD2 (motile sperm domain containing 2)
- PLA2G7 (phospholipase A2 group VII)
- S100A14 (S100 calcium binding protein A14)
- S100A7 (S100 calcium binding protein A7)
- SERPINE1 (serpin family E member 1)
- TNF (tumor necrosis factor)

Link: http://amigo.geneontology.org/amigo/term/GO_0071677
